# PMC8767007-Table 1.XLSX-UP CVD-GSE141512

Organism: Homo sapiens
Source: Enrichr library Rummagene signatures
Set type: gene sets mined from supplementary tables of open-access papers
Resource: https://rummagene.com/

Labelled up (55):
IRAK3, CD163, CLEC6A, SLC11A1, CASP5, C3AR1, ASGR2, SLC8A1, FCGR1A, CCL3L3, BCL6, LIN7A, PYGL, DYSF, HLX, SGK1, FCGR1BP, AQP9, MAFB, CD14, WDFY3, S1PR3, THBS1, SOCS3, NRG1,
CR1L, CCL18, FLT3, HLA-DQB1, PPARGC1B, ACSL1, CASP4, MERTK, CCL3L1, TLR2, CREB5, GRN, HRH2, MGST1, CR1, CYP1B1, CCL3, VSIG4, DRAM1, CCR1, GASK1B, BST1, ADAP2, TLR8, RBM47,
LIPN, SORT1, FPR1, CLEC4D, HLA-DQB2

Study: PMC8767007, GSE141512
